Neuropilin-2 (NRP2)
Therapeutic Target Database, clinical trial target

Gene: NRP2
Synonyms: Vascular endothelial cell growth factor 165 receptor 2; VEGF165R2; Neuropilin2
Class: Neuropilin and tolloid-like
Function: High affinity receptor for semaphorins 3C, 3F, VEGF-165 and VEGF-145 isoforms of VEGF, and the PLGF-2 isoform of PGF.

Drugs by highest clinical status
Phase 3: ATYR1923
